microRNA set: GO0046599 regulation of centriole replication
Species: Homo sapiens
Database: miEAA, miRWalk GO mature

microRNAs (22):
- hsa-miR-193b-3p
- hsa-miR-421
- hsa-miR-25-3p
- hsa-miR-149-5p
- hsa-miR-93-3p
- hsa-miR-1-3p
- hsa-miR-98-5p
- hsa-miR-15b-5p
- hsa-miR-23b-3p
- hsa-miR-598-3p
- hsa-miR-92b-3p
- hsa-miR-126-3p
- hsa-miR-16-5p
- hsa-miR-625-5p
- hsa-miR-93-5p
- hsa-miR-15a-5p
- hsa-miR-125a-5p
- hsa-miR-125b-5p
- hsa-miR-296-3p
- hsa-miR-92a-3p
- hsa-miR-320a-3p
- hsa-miR-27a-3p
